Gene list: KP3
Species: Homo sapiens
Database: Harmonizome dataset DepMap CRISPR Gene Dependency
Description: Adenosquamous Carcinoma of the Pancreas cell line (Cancer Dependency Map)
Link: https://depmap.org/portal/cell_line/ACH-000108
Set type: cell line
Association: gene-cell line associations by sensitivity of cell line to gene knockdown
Measurement: relative cell proliferation

Genes (332):
EPS8, HNF4G, ARHGEF26, SLC20A2, DNAAF8, EZR, RPUSD1, PCBD1, CST11, OR1J4, RAB3GAP1, OSBPL11, MS4A8, MYRF, HNF1A, MAEL, SLC27A1, PRAMEF11, ATP2A3, DGCR2, ADGRG7, SEC23IP, GDI2, VASP, RBM47,
HTR1A, C2orf80, SRC, INCA1, CIB3, PRAMEF4, RAPH1, ARID1B, RDH10, KLHL3, DDRGK1, SSR1, NSD2, PLVAP, GLYR1, MIF4GD, AHNAK, CCDC27, CALD1, MACF1, COL19A1, SRPK1, DOCK5, TPRG1L, REM1,
DDX39A, KITLG, DYDC1, SLC25A42, ID2, EXD1, PRR15, KLF1, MMD2, ELMO3, JUND, AKR7A2, NCOA6, METTL23, OR5M9, TSPAN32, BAG5, PPL, PRR3, ADAM21, OR5H2, RAB3GAP2, SH2D7, DLGAP5, PARD6B,
RIMBP3, RAB35, DDX43, PKN3, AVPR2, OR14A16, MXRA5, PROS1, GGACT, IFI27L1, REG1A, SH2D4B, PRKCZ, MAGEA1, CHRFAM7A, C16orf89, YIPF5, MINAR2, HCK, GAPT, AKAP3, OR2V1, FGF23, BID, CACNA1I,
SPAG7, PRKCI, GATM, OR52M1, ADCYAP1R1, ABCD2, ITGA1, SCNN1D, ITIH4, SYCP3, WASF2, WDR87, MRAP2, TCP11, HOXB4, MAPK6, HPX, RPH3A, IRAG1, ZNF213, MAP2K7, NTRK1, AP5Z1, GALK2, IGF2BP3,
QPCTL, OR2G3, EIF4ENIF1, IL31RA, RBM18, RBM33, FBXO7, ZDHHC7, CAMKV, UPK1A, MKNK1, CRIP3, RFX4, ARL10, ZNF281, CDK10, HAPLN4, SELE, AIF1, ABCD1, ZFP69, NME9, RBM15, ITGA2, SEPTIN12,
PLAUR, CD180, C6orf58, EXOC3L2, RAB18, OTOP2, OR2B3, CD96, RGS7BP, MFAP2, TM6SF2, DRC1, ATP2B2, MS4A15, SLK, CYTL1, LMOD2, OR14I1, TP73, NMRAL1, SHB, NXPE3, RNF10, OR4D9, DNASE1L2,
TOP3B, TRAPPC9, CERS1, FBP1, C19orf25, RGL4, FUBP1, SACK1H, GGN, TNS3, PTP4A2, FAM180A, OR56B1, MAPKAPK5, SEMA4B, JMJD8, SLC7A1, SLC12A7, FADD, LYPD2, GBA2, SPMIP10, MARK2, NFYA, OR52B6,
INSM2, ODAD1, C1orf21, OR52L1, MPRIP, PDZD4, CELSR3, IQGAP3, SUGP2, TLE4, ISYNA1, TMEM229B, VPS35L, TNMD, MS4A5, TANGO2, RPS6KA3, CMTM3, OR7D2, ZC3H11D, ANKLE1, SEC24C, IPO5, HOMER3, FFAR2,
TNRC6B, CBY1, DEPDC1, SLC5A3, ENTHD1, PLSCR3, NSG1, TMOD4, WNT8A, OR51A4, MS4A3, IL17F, PSAP, UBL4B, UAP1, ZBTB8B, PLSCR2, OR5A1, DOCK3, DET1, GZMA, DRC5, PGAP6, NUMB, BCAR1,
TBC1D20, F2RL1, LINGO1, PAGE4, XCL2, CNTF, RHPN1, ADAMTS14, PTGES, NOS1, TMEM216, KIF3B, PLA2G4D, TMEM230, AMPD1, MAGEB5, SIDT1, B3GLCT, ALKBH6, IPO8, ADGRE2, NUP188, ACACB, C19orf38, TRAFD1,
RETREG3, ACSL3, MXD3, SLC1A5, GALNS, CATSPER4, ZNF3, CCDC25, GGNBP2, MICA, DUOXA1, SERPING1, SSR4, PXN, COP1, PARD3, TCEAL5, USP44, PLAGL2, HCFC1R1, GPATCH8, RSPH14, OR2C3, ZAR1L, GHR,
BHLHE22, SLC35A2, MTR, SPTB, TENT4A, IER3IP1, SEPTIN5, OR2A2, GSDMD, USF2, SREK1IP1, BET1, LIPN, SPATA31A1, SLC7A5, C19orf67, HESX1, NME5, UBE2L6, TEAD1, UBE4A, HDHD5, SYP, NUP35, RNF14,
PLA2G2D, ATP13A2, CD9, SULF1, FAM222B, KRT6C, SH3BP4
